Organism: Rattus norvegicus
Source: Rat Genome Database disease ontology annotations
Evidence codes: IEP expression pattern; ISO sequence orthology

Genes annotated directly (5):
- Drd1 (dopamine receptor D1): IEP PMID:28821448
- Drd2 (dopamine receptor D2): IEP PMID:28821448
- Drd4 (dopamine receptor D4): IEP PMID:28821448
- Cnr1 (cannabinoid receptor 1): ISO from CTD PMID:23072421
- Mc4r (melanocortin 4 receptor): ISO PMID:12646666

Disease: Binge-Eating Disorder
A disorder associated with three or more of the following: eating until feeling uncomfortably full; eating large amounts of food when not physically hungry; eating much more rapidly than normal; eating alone due to embarrassment; feeling of disgust, DEPRESSION, or guilt after overeating. Criteria includes occurrence on average, at least 2 days a week for 6 months. The binge eating is not associated with the regular use of inappropriate compensatory behavior (i.e. purging, excessive exercise, etc.) and does not co-occur exclusively with BULIMIA NERVOSA or ANOREXIA NERVOSA. (From DSM-IV, 1994)
Identifier: DOID:9008953
Synonyms: Binge-Eating Disorders
Parent terms: is a eating disorder
